# HEPATOBLASTOMA CELL

Organism: Homo sapiens
Source: Enrichr library TISSUES Curated 2025
Set type: genes or proteins expressed in a tissue or cell type
Resource: https://tissues.jensenlab.org/Search

Genes (22):
- ABLIM3 (actin binding LIM protein family member 3)
- ACBD4 (acyl-CoA binding domain containing 4)
- ADHFE1 (alcohol dehydrogenase iron containing 1)
- ADI1 (acireductone dioxygenase 1)
- AMDHD1 (amidohydrolase domain containing 1)
- ATF5 (activating transcription factor 5)
- CPNE2 (copine 2)
- DGAT2 (diacylglycerol O-acyltransferase 2)
- ETNK2 (ethanolamine kinase 2)
- GGT1 (gamma-glutamyltransferase 1)
- HSD17B13 (hydroxysteroid 17-beta dehydrogenase 13)
- LMF1 (lipase maturation factor 1)
- LURAP1L (leucine rich adaptor protein 1 like)
- MAP4K5 (mitogen-activated protein kinase kinase kinase kinase 5)
- MFSD2A (MFSD2 lysolipid transporter A, lysophospholipid)
- NUGGC (nuclear GTPase, germinal center associated)
- PPP1R18 (protein phosphatase 1 regulatory subunit 18)
- PSMD3 (proteasome 26S subunit, non-ATPase 3)
- RHNO1 (RAD9-HUS1-RAD1 interacting nuclear orphan 1)
- SIRT5 (sirtuin 5)
- WDR77 (WD repeat domain 77)
- ZNF513 (zinc finger protein 513)
